# GO0043161 proteasomal ubiquitin dependent protein catabolic process

Organism: Mus musculus
Source: miEAA, miRWalk GO mature

microRNAs (22):
mmu-miR-195a-5p, mmu-miR-425-5p, mmu-miR-19b-3p, mmu-miR-541-5p, mmu-miR-34b-5p, mmu-miR-93-5p, mmu-miR-15a-5p, mmu-miR-449a-5p, mmu-miR-30e-5p, mmu-miR-25-3p, mmu-miR-301b-3p, mmu-miR-199a-5p, mmu-miR-340-5p, mmu-miR-34a-5p, mmu-miR-181a-5p, mmu-miR-7b-5p, mmu-miR-149-5p, mmu-miR-223-3p, mmu-miR-17-5p, mmu-miR-9-5p, mmu-miR-297a-5p, mmu-miR-26a-5p
